Organism: Xenopus tropicalis
Source: Gene Ontology annotations
Aspect: cellular component
Evidence codes: IBA biological aspect of ancestor; IEA electronic annotation; ISS sequence or structural similarity

Genes annotated directly (5):
- mrpl20: is active in, IBA
- mrpl40: is active in, IBA
- mrpl48: located in, IEA | is active in, IBA
- mrpl57: located in, IEA | is active in, IBA
- mtg1: located in, ISS

Genes annotated directly: located in, IEA (4):
chchd1, dap3, mrpl47, mrps15

Further genes annotated to more specific terms (53):
mrpl46 mrps2l mrps7 mrpl1 mrpl4 mrps22 mrpl55 mrps10 mrps12 mrpl21 mrps14 mrpl13 mrps26 mrpl3 mrps17 mrpl2 mrpl12 mrpl17 mrpl27 mrps5 cdr2l mrpl15 mrpl22 mrpl11 mrps9
mrpl45 mettl17 mrps31 mrps27 mrps16 mrpl53 mrps30 mrps18c mrpl19 mrpl51 mrpl54 mrps2 mrpl41 mrpl16 mrps18b mrpl49 mrps35 mrpl42 mrpl52 mrps28 mrpl28 mrps6 mrpl23 mrpl38 mrpl43
mrpl10 mrps11 mrps18a

GO term: mitochondrial ribosome
A ribosome found in the mitochondrion of a eukaryotic cell; contains a characteristic set of proteins distinct from those of cytosolic ribosomes.
Identifier: GO:0005761
Parent terms: is a organellar ribosome; part of mitochondrial matrix
Child terms with annotated genes: mitochondrial large ribosomal subunit (31); mitochondrial small ribosomal subunit (25)
